Kinase: RPS6KB1 (ribosomal protein S6 kinase B1)
Organism: Homo sapiens
Source: KEA3, PhosphoSitePlus 2021 library
Content: substrates from PhosphoSitePlus

Substrates (32):
LTC4S, CAD, EIF4B, POLDIP3, MTOR, BACH2, H2BC3, CCT2, GSK3B, EGLN1, PDCD4, DEPTOR, RICTOR, GLI1, TRIB2, IRS1, MRE11, TARBP2, URI1, RPS6, ESR1, PIP5K1C, NDRG2, NCBP1, SRPK2,
FMR1, EEF2K, MXD1, TP63, MAPT, EPRS1, RPS6KB1
